Organism: Homo sapiens
Source: Harmonizome dataset GO Biological Process Annotations 2015
Set type: biological process

Genes (20):
- ATP8B3 (ATPase phospholipid transporting 8B3)
- KCNN4 (potassium calcium-activated channel subfamily N member 4)
- ATP10B (ATPase phospholipid transporting 10B (putative))
- ATP10D (ATPase phospholipid transporting 10D (putative))
- P2RX7 (purinergic receptor P2X 7)
- ATP8B4 (ATPase phospholipid transporting 8B4 (putative))
- ABCA1 (ATP binding cassette subfamily A member 1)
- ABCA4 (ATP binding cassette subfamily A member 4)
- ATP11A (ATPase phospholipid transporting 11A)
- CDC50A (cell division cycle 50 P4-ATPase accessory subunit A)
- ATP11C (ATPase phospholipid transporting 11C (ATP11C blood group))
- ATP8A2 (ATPase phospholipid transporting 8A2)
- ATP9A (ATPase phospholipid transporting 9A)
- ATP10A (ATPase phospholipid transporting 10A (putative))
- ATP9B (ATPase phospholipid transporting 9B)
- ATP8B1 (ATPase phospholipid transporting 8B1)
- RFT1 (RFT1 glycolipid translocator homolog)
- ATP8B2 (ATPase phospholipid transporting 8B2)
- ATP8A1 (ATPase phospholipid transporting 8A1)
- ATP11B (ATPase phospholipid transporting 11B (putative))

Set: lipid translocation
The translocation, or flipping, of lipid molecules from one monolayer of a membrane bilayer to the opposite monolayer. (Gene Ontology, GO_0034204)
Link: http://amigo.geneontology.org/amigo/term/GO:0034204
